Organism: Homo sapiens
Source: DSigDB
Evidence: kinase inhibitor profiling, Roche panel

Targets (5):
- MINK1 (misshapen like kinase 1): Ki 6.30957 nM
- STK3 (serine/threonine kinase 3): Ki 7.94328 nM
- CDC7 (cell division cycle 7): Ki 1.0 nM
- MAP4K4 (mitogen-activated protein kinase kinase kinase kinase 4): Ki 10.0 nM
- DYRK1A (dual specificity tyrosine phosphorylation regulated kinase 1A): Ki 5.01187 nM

Compound: Kinome_312
